# ran gtpase binding

Organism: Homo sapiens
Source: Harmonizome dataset GO Molecular Function Annotations
Set type: molecular function
Association: gene-molecular function associations from curated gene annotations
Measurement: association by literature curation

Interacting selectively and non-covalently with Ran, a conserved Ras-like GTP-binding protein, implicated in nucleocytoplasmic transport, cell cycle progression, spindle assembly, nuclear organization and nuclear envelope (NE) assembly. (Gene Ontology, GO_0008536)

Genes (26):
NXT1, IPO7, RANBP10, XPO7, IPO11, XPO1, XPO6, KPNB1, CSE1L, RANBP1, RANGRF, RANBP2, IPO5, TNPO1, RANBP17, IPO4, IPO8, TNPO2, BIRC5, XPO5, RANBP3, RANBP9, XPOT, IPO13, RGPD8,
IPO9

Link: http://amigo.geneontology.org/amigo/term/GO:0008536
